Organism: Homo sapiens
Source: Harmonizome dataset Reactome Pathways 2014
Set type: pathway

Genes (16):
MBOAT7 PLAAT3 PLA2G2D PLA2G2E PLA2G4F PLA2G5 PLA2G4C PLA2G4E PLA2G4A PLA2G4D PLBD1 PLA2G10 PLA2G1B PLA2G12A PLA2G2A PLA2G2F

Set: Acyl chain remodelling of PI
Link: http://www.reactome.org/PathwayBrowser/#/R-HSA-1482922
